Term: pineal gland
Species: Homo sapiens
Database: TISSUES (Jensen lab), knowledge channel; confidence from 1 to 5
Description: A small, cone-shaped organ in the brain of most vertebrates that secretes the hormone melatonin.
Identifier: BTO:0001067
Parent terms: is a endocrine gland; part of epithalamus
Aspect: BrendaTissueOBO

Genes annotated directly: confidence 4, UniProtKB-RC (4):
- YWHAE (tyrosine 3-monooxygenase/tryptophan 5-monooxygenase activation protein epsilon)
- DST (dystonin)
- ASMT (acetylserotonin O-methyltransferase)
- PDC (phosducin)
